Organism: Gallus gallus
Source: Gene Ontology annotations
Aspect: biological process
Evidence codes: IBA biological aspect of ancestor; IEA electronic annotation

Genes annotated directly (1):
- RAD52 (RAD52 homolog, DNA repair protein): involved in, IEA; IBA

Further genes annotated to more specific terms (4):
- HELQ (helicase, POLQ-like)
- RBBP8 (RB binding protein 8, endonuclease)
- RNF138 (ring finger protein 138)
- SLX4 (SLX4 structure-specific endonuclease subunit homolog)

GO term: double-strand break repair via single-strand annealing
Repair of a DSB made between two repeated sequences oriented in the same direction occurs primarily by the single strand annealing pathway. The ends of the break are processed by a 5' to 3' exonuclease, exposing complementary single-strand regions of the direct repeats that can anneal, resulting in a deletion of the unique DNA between the direct repeats.
Identifier: GO:0045002
Parent terms: is a double-strand break repair
Child terms with annotated genes: DNA double-strand break processing involved in repair via single-strand annealing (5)
